GMEB1 (glucocorticoid modulatory element binding protein 1)
Homo sapiens, DoRothEA, low-confidence levels D and E

Confidence scale: A (highest, curated) to E (lowest, predicted from motifs or co-expression)

Confidence E, positive mode of regulation (829):
AATF, ABCF1, ABCF3, ABITRAM, ABT1, ABTB1, ACAP3, ACIN1, ACLY, ACOD1, ACOT7, ACTL6A, ACTR3, ADA, ADAD1, ADAM17, ADAR, ADGRB2, ADNP, AK4, AKTIP, ALDH18A1, AMBRA1, AMMECR1L, ANKLE2,
ANKRD26, ANKRD27, ANKRD6, AP3D1, AP5S1, APOH, AQR, ARF6, ARHGEF28, ARHGEF4, ARL6IP6, ARMH3, ARNT, ASB2, ASCC3, ASTE1, ASXL3, ATF6, ATG16L1, ATG7, ATP6V1B2, AVL9, BABAM2, BBOF1, BCAM,
BCL11A, BHLHA15, BIRC6, BLOC1S3, BLOC1S6, BLZF1, BMS1, BRAP, BRD2, BRD4, BRIX1, BRPF1, BTF3, BUB3, BZW2, C1QTNF12, C2CD3, CACUL1, CANT1, CAP1, CAPRIN1, CAPZA1, CARD10, CASP9, CBFA2T3,
CBX1, CC2D1B, CCAR2, CCDC102A, CCDC97, CCN4, CCND2, CCT5, CCT6A, CDC123, CDC25B, CDC42, CDC7, CDK12, CDK13, CEBPG, CELF1, CENPB, CEP135, CERCAM, CERS5, CHAC1, CHAF1A, CHD2, CHERP,
CHMP1B, CHMP2A, CHTOP, CISD2, CLK4, CMC2, CNGA4, CNOT10, CNOT2, COA6, COA7, COG3, COIL, COL20A1, COP1, COPS6, COQ8A, COX10, CPLANE2, CRAMP1, CRCP, CRIP1, CRKL, CRLF3, CROCC,
CSE1L, CSNK1G1, CTCF, CTDSPL2, CTNNA1, CTNNB1, CTR9, CTSV, CWC22, CXCL17, CYP20A1, CYRIB, CYSTM1, DAP, DAW1, DAXX, DAZL, DCAF1, DCAF13, DCLRE1C, DCPS, DCTN5, DDX10, DDX17, DDX23,
DDX27, DDX39A, DDX52, DEAF1, DEDD, DENR, DEPDC5, DFFA, DGUOK, DHRS3, DHX33, DHX37, DHX38, DHX8, DHX9, DIABLO, DIS3, DKC1, DNAJC14, DNAJC2, DNAJC7, DNMT1, DNTTIP2, DOLK, DPP4,
DR1, DRAXIN, DRD4, DTNB, DTX3L, DUSP11, DVL1, DZANK1, E2F4, EAF1, EBF3, ECHDC3, EDARADD, EDC3, EEF1D, EFTUD2, EGFR, EIF1, EIF1AD, EIF2B1, EIF2B2, EIF2S1, EIF4E2, ELAVL1, ELL2,
ELOA, ELP1, EMC1, EMG1, EPHA10, ERCC8, ERI1, ESF1, ESR1, EWSR1, EXO1, EXOC6B, EXOSC2, EXOSC3, EYA3, FAAP24, FAF2, FAM170B, FAM193A, FAM221B, FAM241A, FASTKD1, FASTKD2, FBXO45, FBXO5,
FCF1, FERRY3, FGF19, FHIP1B, FIP1L1, FIZ1, FLYWCH1, FN1, FYN, G3BP1, GAR1, GART, GATC, GCC1, GCN1, GEMIN5, GFOD2, GFPT1, GLE1, GLG1, GLTP, GLYR1, GMEB2, GNAI3, GNE,
GNL2, GOLGA3, GOLPH3, GP6, GPATCH4, GPN1, GRINA, GRIP2, GRPEL2, GTF2H1, GTPBP4, HARS1, HAS1, HAUS5, HCFC1R1, HCN4, HDAC2, HEATR1, HECTD1, HMBS, HMGCR, HNRNPF, HNRNPK, HNRNPM, HNRNPU,
HOMER2, HOXB7, HPS4, IBA57, IL20, ILF2, INO80, INPP5K, INTS15, INTS7, INTS9, IRX5, ISCU, ISG20L2, ISL1, ITPRIPL2, IWS1, JARID2, JPH1, KAT5, KBTBD2, KDM2A, KDM4C, KDM5A, KHSRP,
KIF12, KIF1A, KIF2A, KIF3A, KLHL12, KLHL18, KLHL3, KNDC1, KPNB1, KXD1, LATS1, LEO1, LGR6, LIG3, LLPH, LOXHD1, LOXL3, LRFN2, LRIF1, LRRC24, LRRC59, LRRC7, LRRC74A, LRRC8D, LSG1,
LSM12, LSM14A, LSM6, LSM8, LTBP1, LTV1, LYAR, LZTS2, MACROD2, MAD2L2, MAFF, MAGOH, MAK16, MAPK8IP3, MAPRE2, MAST4, MAVS, MBIP, MCL1, MCM10, MCM3, MCMBP, MCPH1, MED1, MED6,
METTL16, METTL21A, METTL2B, METTL4, MFAP1, MGA, MMAA, MMS19, MON1B, MOV10, MPDZ, MRPL19, MRPL20, MTF1, MTG1, MTMR1, MTMR12, MTMR9, MTNR1A, MTPAP, MTREX, MUL1, NAT10, NCAPD2, NCBP1,
NCBP2, NCBP3, NCOA5, NDC1, NDST1, NEIL1, NEK1, NEK11, NFKB1, NFYA, NGDN, NHSL2, NIF3L1, NIFK, NIP7, NIPBL, NME6, NME7, NMI, NOC2L, NOL11, NOL8, NOL9, NOM1, NOP14,
NOP2, NOP58, NOTCH1, NRBF2, NRDC, NRF1, NRN1, NSUN2, NSUN4, NSUN6, NUDT14, NUDT16, NUFIP1, NUP155, NUP188, NUP205, NUP214, NUP35, NUP50, NUP62, NUP88, NUTM2A, NUTM2B, NUTM2D, NXF1,
OAF, ONECUT3, OPA3, OPN1MW, ORMDL3, OSBPL9, OSCP1, OTUD7A, OTX1, PACRG, PAFAH1B1, PAK1IP1, PAK6, PALB2, PALMD, PAN2, PAPOLA, PAQR3, PATL1, PAXIP1, PBRM1, PCNX3, PCNX4, PDCD11, PDCD2,
PDE7A, PDSS1, PEPD, PER2, PES1, PEX26, PFKP, PGAM5, PHACTR4, PHAX, PHEX, PHF20, PHIP, PHKA2, PHLDB2, PHLPP1, PHYH, PHYHIPL, PI4K2B, PIAS1, PIAS4, PIGZ, PILRA, PINX1, PIP4K2B,
PIP5K1C, PKNOX1, PLEKHM1, PLRG1, PLSCR1, PLSCR2, PLSCR4, PMEPA1, POGK, POGLUT1, POLB, POLD3, POLR1B, POLR1C, POLR3B, POLR3D, POLR3F, POM121C, POP1, POT1, PPM1G, PPP1R11, PPP1R26, PPP1R8, PPP2CA,
PPP2R2A, PPP2R3B, PPP4R2, PRCC, PRDM4, PRIM1, PRKN, PRMT2IP, PRMT5, PROX1, PRPF19, PRPF38A, PRPF40A, PRR11, PRR12, PRR14L, PRR23C, PRRC2C, PRSS27, PSEN1, PSMD11, PSMD12, PSME3, PTMA, PTPN2,
PUM3, PURB, PUS1, PUS7, PUSL1, PWP1, PWWP2A, PYM1, QTRT2, R3HDM1, RAB22A, RAB35, RAB8A, RABIF, RABL6, RAE1, RALGAPB, RAN, RANBP17, RAPGEF3, RASGRF1, RBBP5, RBBP8, RBFA, RBM12,
RBM22, RBM23, RBM8A, RBMY1B, RBMY1D, RBMY1F, RBMY1J, RCC1, REXO4, RFC2, RFWD3, RIC8A, RIOK1, RIPK2, RNF145, RNF168, RNF185, RNF4, RNF44, RPIA, RPL18, RPS19BP1, RPUSD4, RREB1, RRM1,
RRP1B, RRP36, RSU1, RTL8A, RUFY1, RUNDC1, RUSC1, SAMD4B, SART3, SCAF1, SCN2A, SDF2, SEC23B, SEC24C, SENP1, SEPTIN6, SERF2, SET, SETX, SF3A3, SF3B2, SF3B3, SF3B4, SFT2D2, SGIP1,
SH2D3A, SHANK3, SHKBP1, SHQ1, SIK1, SIX2, SKA2, SKIL, SLBP, SLC18A2, SLC19A2, SLC25A37, SLC25A51, SLC27A6, SLC30A6, SLC35B3, SLC35B4, SLC35F6, SLC39A4, SLC4A1AP, SLC5A6, SLC7A6, SLU7, SMAD6, SMARCC1,
SMARCD1, SMC1A, SMC3, SMCR8, SMG7, SMU1, SNRNP40, SNW1, SNX11, SNX12, SOS1, SOX5, SOX7, SP2, SPATA32, SPECC1, SPHK2, SPMIP2, SPTY2D1, SRCAP, SRP14, SRP72, SRPRA, SRRD, SRSF4,
SSRP1, ST6GALNAC2, ST8SIA3, ST8SIA6, STAM2, STK33, STK4, STXBP5L, STYXL1, SUN2, SUPT16H, SYNCRIP, SYNRG, TACC1, TAF12, TAF1A, TAF1B, TAF4, TAF6, TANGO6, TBC1D10B, TBL2, TCF20, TCF4, TCF7L2,
TCL1B, TCOF1, TEKTIP1, TERF2, TFAM, TFAP2B, TFAP2C, TFCP2, TFCP2L1, TFG, TFIP11, TGFA, TGFBRAP1, TGS1, THADA, THAP1, THOC6, THRAP3, THSD7B, TIMELESS, TINF2, TIPARP, TIPIN, TIPRL, TJP2,
TLE6, TLNRD1, TM9SF4, TMEM120B, TMEM132E, TMEM182, TMEM216, TMEM67, TMEM80, TMEM8B, TMUB1, TNPO3, TNS4, TOE1, TOMM22, TOP1MT, TOP3A, TOP3B, TOPORS, TOX4, TP53INP1, TPST2, TRAK2, TRIM16L, TRIM35,
TRMT6, TSHZ3, TSPAN31, TTC27, TTI1, TTI2, TTLL4, TTPAL, TUBA1C, TUBGCP4, TWNK, TXNDC9, TXNL4A, TYW2, U2AF2, UBE2D3, UBE2J1, UBE2N, UBE2Q1, UBE2Z, UBE3C, UBIAD1, UBN1, UBTD1, UBXN8,
UCP1, UGGT1, UIMC1, UNCX, USP1, USP39, USP4, USP42, USP48, USP7, UTP14A, UTP18, UTP20, UTP25, UTP6, VAV2, VHL, VMA12, VPS13A, VPS28, VPS37C, VPS53, VPS8, VSIR, VTA1,
WBP1, WDR3, WDR36, WDR4, WDR43, WDR55, WDR73, WDR82, WDR89, WIPF2, WRAP53, WSCD1, WTAP, XPO5, XPO6, XRCC5, XRN2, YTHDF2, YTHDF3, YWHAE, ZBED4, ZBTB12, ZBTB35, ZC3H18, ZCCHC10,
ZDHHC5, ZNF135, ZNF143, ZNF146, ZNF202, ZNF280D, ZNF317, ZNF341, ZNF398, ZNF473, ZNF548, ZNF550, ZNF557, ZNF562, ZNF572, ZNF615, ZNF621, ZNF639, ZNF658, ZNF705D, ZNF845, ZNF875, ZNFX1, ZNHIT6, ZPR1,
ZRANB3, ZSCAN1, ZSCAN22, ZW10
